# tRNA-uridine aminocarboxypropyltransferase activity

Organism: Danio rerio
Source: Gene Ontology annotations
Aspect: molecular function
Evidence codes: IBA biological aspect of ancestor; IEA electronic annotation; ISS sequence or structural similarity

Catalysis of the reaction: a uridine in tRNA + S-adenosyl-L-methionine = a 3-[(3S)-3-amino-3-carboxypropyl]uridine in tRNA + S-methyl-5'-thioadenosine + H+.

Genes annotated directly (2):
- dtwd1 (DTW motif tRNA-uridine aminocarboxypropyltransferase 1): enables, IEA; ISS; IBA
- dtwd2 (DTW motif tRNA-uridine aminocarboxypropyltransferase 2): enables, IEA

Identifier: GO:0016432
Parent terms: is a transferase activity, transferring alkyl or aryl (other than methyl) groups; is a catalytic activity, acting on a tRNA
